Organism: Homo sapiens
Source: miEAA, GO Annotations indirect mature

microRNAs (204):
hsa-miR-106a-3p, hsa-miR-1205, hsa-miR-122-5p, hsa-miR-1227-3p, hsa-miR-1228-3p, hsa-miR-124-3p, hsa-miR-1251-3p, hsa-miR-125a-3p, hsa-miR-125b-5p, hsa-miR-1260b, hsa-miR-1264, hsa-miR-129-5p, hsa-miR-1295b-3p, hsa-miR-1304-3p, hsa-miR-130a-3p, hsa-miR-130b-3p, hsa-miR-145-3p, hsa-miR-155-5p, hsa-miR-1587, hsa-miR-15a-5p, hsa-miR-15b-5p, hsa-miR-16-5p, hsa-miR-181a-5p, hsa-miR-181b-5p, hsa-miR-181c-5p,
hsa-miR-181d-5p, hsa-miR-183-5p, hsa-miR-185-3p, hsa-miR-191-5p, hsa-miR-1911-5p, hsa-miR-193b-3p, hsa-miR-195-5p, hsa-miR-196a-5p, hsa-miR-1972, hsa-miR-1976, hsa-miR-2113, hsa-miR-218-5p, hsa-miR-24-1-5p, hsa-miR-24-2-5p, hsa-miR-24-3p, hsa-miR-2467-3p, hsa-miR-26a-5p, hsa-miR-26b-5p, hsa-miR-301a-3p, hsa-miR-301b-3p, hsa-miR-3065-3p, hsa-miR-30a-3p, hsa-miR-3135b, hsa-miR-3148, hsa-miR-3150b-3p,
hsa-miR-3158-5p, hsa-miR-3176, hsa-miR-3186-5p, hsa-miR-3190-5p, hsa-miR-3194-5p, hsa-miR-32-5p, hsa-miR-328-3p, hsa-miR-330-3p, hsa-miR-338-3p, hsa-miR-3620-5p, hsa-miR-3652, hsa-miR-3654, hsa-miR-3665, hsa-miR-3666, hsa-miR-3668, hsa-miR-3675-3p, hsa-miR-3677-5p, hsa-miR-3678-3p, hsa-miR-3688-3p, hsa-miR-3689a-5p, hsa-miR-3689b-5p, hsa-miR-3689e, hsa-miR-3689f, hsa-miR-371a-5p, hsa-miR-371b-5p,
hsa-miR-372-5p, hsa-miR-373-5p, hsa-miR-375-3p, hsa-miR-378a-3p, hsa-miR-3916, hsa-miR-3919, hsa-miR-3922-3p, hsa-miR-3926, hsa-miR-3934-5p, hsa-miR-3978, hsa-miR-421, hsa-miR-423-3p, hsa-miR-4252, hsa-miR-4279, hsa-miR-4283, hsa-miR-4295, hsa-miR-4430, hsa-miR-4435, hsa-miR-4474-5p, hsa-miR-4476, hsa-miR-4489, hsa-miR-4492, hsa-miR-4498, hsa-miR-4520-3p, hsa-miR-4530,
hsa-miR-4537, hsa-miR-454-3p, hsa-miR-455-3p, hsa-miR-4638-3p, hsa-miR-4656, hsa-miR-4659a-3p, hsa-miR-4659b-3p, hsa-miR-4661-3p, hsa-miR-4675, hsa-miR-4679, hsa-miR-4689, hsa-miR-4694-3p, hsa-miR-4695-3p, hsa-miR-4701-5p, hsa-miR-4715-3p, hsa-miR-4717-3p, hsa-miR-4722-3p, hsa-miR-4731-5p, hsa-miR-4735-5p, hsa-miR-4741, hsa-miR-4755-3p, hsa-miR-4756-3p, hsa-miR-4772-3p, hsa-miR-4775, hsa-miR-4778-3p,
hsa-miR-4784, hsa-miR-4786-3p, hsa-miR-4786-5p, hsa-miR-4794, hsa-miR-4802-3p, hsa-miR-488-5p, hsa-miR-5001-5p, hsa-miR-500a-5p, hsa-miR-501-5p, hsa-miR-5010-3p, hsa-miR-504-3p, hsa-miR-5089-5p, hsa-miR-5197-5p, hsa-miR-519d-5p, hsa-miR-541-3p, hsa-miR-548aa, hsa-miR-548ap-3p, hsa-miR-548as-3p, hsa-miR-548at-3p, hsa-miR-548ay-3p, hsa-miR-548c-3p, hsa-miR-548s, hsa-miR-548t-3p, hsa-miR-551b-5p, hsa-miR-5586-5p,
hsa-miR-5589-3p, hsa-miR-5589-5p, hsa-miR-564, hsa-miR-5680, hsa-miR-5683, hsa-miR-5693, hsa-miR-5701, hsa-miR-576-3p, hsa-miR-590-3p, hsa-miR-605-5p, hsa-miR-6079, hsa-miR-616-5p, hsa-miR-619-5p, hsa-miR-6499-3p, hsa-miR-6506-5p, hsa-miR-651-3p, hsa-miR-6516-5p, hsa-miR-652-3p, hsa-miR-654-5p, hsa-miR-657, hsa-miR-664a-5p, hsa-miR-668-5p, hsa-miR-671-5p, hsa-miR-6720-3p, hsa-miR-6727-3p,
hsa-miR-6728-3p, hsa-miR-6736-3p, hsa-miR-6739-3p, hsa-miR-6747-3p, hsa-miR-6756-5p, hsa-miR-6766-5p, hsa-miR-6771-3p, hsa-miR-6787-3p, hsa-miR-6804-3p, hsa-miR-6804-5p, hsa-miR-6807-5p, hsa-miR-6828-5p, hsa-miR-6829-5p, hsa-miR-6835-3p, hsa-miR-6849-3p, hsa-miR-6858-5p, hsa-miR-6875-3p, hsa-miR-6876-5p, hsa-miR-6890-3p, hsa-miR-7-5p, hsa-miR-762, hsa-miR-764, hsa-miR-7852-3p, hsa-miR-8063, hsa-miR-8086,
hsa-miR-877-3p, hsa-miR-92a-3p, hsa-miR-92b-3p, hsa-miR-98-5p

microRNA set: L-arginine transmembrane transport (GO:1903826)
